# ZNF263 (zinc finger protein 263)

Organism: Homo sapiens
Source: ChEA3 tissue library, innate immunity
Content: genes co-expressed with the factor in samples of this tissue

Co-expressed genes (300):
DAO, SOSTDC1, ANKFN1, RP11-142L1.3, RP11-1060J15.3, FAM90A16, FAM90A18, FAM90A19, HMGB1P7, FAM90A9, EEF1DP6, CCDC187, OR2AO1P, CTD-2643K12.1, OR11H12, PCGF7P, XBP1P1, HMGB1P16, SRMP2, RPS3AP41, SHLD2P2, RPL36AP13, RP11-1084A12.1, RP11-236P24.1, CH17-60O17.7,
MROH2B, RPS6P7, OR11H13P, TEX12, NMD3P1, RP11-151H2.3, RP11-677M14.6, RP11-480N24.4, RPL32P26, MBD3L3, OTP, RP11-383F6.1, RNF43, RP11-73E6.2, AGAP10P, RPS6P16, AC003006.7, OBSCN-AS1, UCP3, IGKV1-9, FTLP15, RP11-432M8.18, DBIL5P2, RP11-766H1.1, DPH7,
RP11-834C11.7, SYPL2, ANAPC4, RP11-472B18.1, ZSCAN21, RP13-585F24.1, RPS26P56, RP11-29H23.5, LYG2, RP11-175P19.2, MTND5P5, SNX32, STRIP1, KCNJ12, RP5-1009N12.1, ST13P5, RP11-50E11.2, SYCE2, ZRSR2P1, PIGFP2, TRAV29DV5, OR2A7, TULP1, SLC23A3, RP11-767N6.2,
MATN1, HERPUD2, H3C6, MYO18B, ZNF460, RPSAP18, XRCC6P2, CTRL, SPPL2B, NME9, RPS11P6, ESS2, ESAM, PCDH9, PPP1R14D, FAM50B, RP11-95J11.1, CFAP65, RP11-347J14.4, NFX1, GFRAL, DND1P1, MBLAC1, RP11-464D20.2, NEXMIF,
SMIM22, TEKT2, DPPA3, WFDC3, UNC45B, TREML2, DRC5, DNAL4, CCNT2, GRM3, THAP12P9, AC007969.5, ZNF559, DACH2, ZNF776, CTD-2542C24.2, CYTH2, RP11-64D22.1, NOXO1, IGHV3-30, SACK1C, FAM238B, BBS4, EMBP1, OSBPL7,
IGSF1, FAM90A24, ATP6V1G1P7, ZNF780B, ZNF197, SNX21, ADPRH, PRORSD1P, CEP164P1, RPL17P33, PABPC1P11, DIO2, TEX11, ZNF587B, RP11-253E3.1, KLC2, RP11-209M4.1, FGD1, EIF3EP2, EHMT1, CKLF-CMTM1, AARSD1, TYW1, RPSAP49, OR11A1,
RP3-340H11.2, TSACC, REV1, GDF5, ART3, ZNF658, USP29, FFAR1, MOV10L1, TOP3A, RAX2, SLC35A4, BANK1, SAFB2, ZNF134, ASTN1, NKRF, SRRD, PDILT, GDPD4, IL20RB, BRF1, POU6F2, B3GALT6, RPS12P20,
SRSF12, BOD1, HMGB1P8, ABLIM1, RP11-111H13.1, ZNF221, PROX2, PRR23C, COL20A1, SNTN, ZNF594, TM4SF20, POLR2D, GON4L, C8orf74, LRRC8E, RP9, PRKRIP1, MMP24, AKAP8L, PRPF6, PMS2CL, EIF3J, SCN1A, ZNF415,
DNAAF10, MED19, RP11-437B10.1, LAS1L, HSD17B7P2, RP11-364B6.2, NUP58, VN1R2, GPR63, MYT1, MRGBP, ARHGAP42, PPP2R2D, ZNF592, ZNF579, PYHIN1, NGEF, EIF3B, MED26, TBX4, MTRNR2L5, CRYGS, RP11-694O4.1, CTD-2568A17.1, STK11,
RGSL1, ING5, BMS1P17, TARM1, SNRNP70, INPP5A, FAM9C, ZPBP2, IWS1, DDX19B, LRWD1, WASH2P, CCS, FBXL9P, NT5C3B, SRSF5, ZNF286B, ALG12, VWC2, PCDHGA5, KLF2P4, RP11-564A8.4, ZNF559-ZNF177, CRY2, NPIPP1,
PTOV1, ZNF777, FUT2BP, DUSP8, MED7, CA11, DPH2, ITPR3, PANO1, CARM1LP, ELAPOR2, LUC7L, SCAPER, MARK3, LGSN, TTC34, PPP1R3F, THAP11, PSPC1, DNAJC2, RIMKLB, ZNF418, ARHGAP42P4, SLC6A8, CLK4,
XX-CR54.1, DMBX1, GPX2, ITGAD, STK3, NOS2P3, SPIDR, RP11-1016B18.1, IGKJ1, UBXN1, FZR1, YTHDF1, TRMT6, GPX7, CABP1, GLRXP3, SV2C, ANKAR, BAALC, RP11-69L16.5, ADSS1, COX20, ZBTB35, FAM74A4, SFSWAP
